Gene list: cartilage development (GO:0051216)
Species: Danio rerio
Database: FishEnrichr library GO Biological Process 2018
Set type: genes annotated to a Gene Ontology biological process

Genes (51):
fmr1 mbtps1 cnbpa htt furinb slc35b2 kif5bb pappa2 camk1da fgf3 b3gat3 uxs1 fgf8a creb3l2 lpar1 fgfrl1b dlx3b acvr2aa smo furina prdm1a fgfrl1a fat3a dlx5a unc45a
dcaf7 and2 hcfc1b wnt9a wls mef2ca dnmt1 plcb3 sema3d rap1b tmem165 gcm2 aldh7a1 sec24d acvr1l acvr2ba mbtps2 ostn and1 kif5ba ccn6 dchs2 egf ednrab matn1
ednraa
